WAY-614755
Homo sapiens, Probes & Drugs

Targets (7):
- ALDH1A1 (aldehyde dehydrogenase 1 family member A1): biochemical pActivity 4.4
- BLM (BLM RecQ like helicase): biochemical pActivity 4.45
- FBXO3 (F-box protein 3): biochemical pActivity 4.75
- FFP: biochemical pActivity 4.55
- MAPT (microtubule associated protein tau): biochemical pActivity 4.58
- RECQL (RecQ like helicase): biochemical pActivity 4.35
- TGR: biochemical pActivity 4.65
